Gene set: 18510698-Table3
Species: Homo sapiens
Database: Harmonizome dataset GeneSigDB Published Gene Signatures
Study: PMID:18510698
Link: http://genesigdb.org/genesigdb/signaturedetail.jsp?signatureId=18510698-Table3
Set type: PubMedID
Association: gene-PubMedID associations by PubMedID of publication reporting gene signature
Measurement: association by data aggregation

Genes (34):
- EPDR1 (ependymin related 1)
- DCBLD2 (discoidin, CUB and LCCL domain containing 2)
- TSPAN2 (tetraspanin 2)
- EMILIN1 (elastin microfibril interfacer 1)
- GP1BA (glycoprotein Ib platelet subunit alpha)
- ARHGAP6 (Rho GTPase activating protein 6)
- GP5 (glycoprotein V platelet)
- CD44 (CD44 molecule (IN blood group))
- THBS1 (thrombospondin 1)
- DOK6 (docking protein 6)
- ACTN1 (actinin alpha 1)
- CD36 (CD36 molecule (CD36 blood group))
- CDHR1 (cadherin related family member 1)
- NID1 (nidogen 1)
- CD9 (CD9 molecule)
- MTSS1 (MTSS I-BAR domain containing 1)
- GP9 (glycoprotein IX platelet)
- CD93 (CD93 molecule)
- ITGA6 (integrin subunit alpha 6)
- ITGA2 (integrin subunit alpha 2)
- EFCAB13 (EF-hand calcium binding domain 13)
- ATP2C1 (ATPase secretory pathway Ca2+ transporting 1)
- SSX2IP (SSX family member 2 interacting protein)
- CD84 (CD84 molecule)
- ESAM (endothelial cell adhesion molecule)
- VWF (von Willebrand factor)
- ZYX (zyxin)
- SELP (selectin P)
- DPY19L1 (dpy-19 like C-mannosyltransferase 1)
- ARHGDIA (Rho GDP dissociation inhibitor alpha)
- MMRN1 (multimerin 1)
- ADAM10 (ADAM metallopeptidase domain 10)
- ITGB2 (integrin subunit beta 2)
- CYTIP (cytohesin 1 interacting protein)
